Phenotype: chromosome/plasmid maintenance: decreased rate
Species: Saccharomyces cerevisiae S288C
Database: Saccharomyces Genome Database phenotype annotations
Description: The stable maintenance of chromosomes or plasmids.

Genes whose perturbation gives this phenotype (33):
- ATG2 (Atg2p): null, heterozygous diploid, elevated global mutation frequency with increased frequency of chromosome loss indicative of genetic PMID:30700905
- BNI1 (formin BNI1): null, heterozygous diploid, elevated global mutation frequency with increased frequency of chromosome loss indicative of genetic PMID:30700905
- CHL4 (Chl4p): unspecified, homozygous diploid, rate of chromosomal fragment missegregation elevated due to both sister chromatid nondisjunction and PMID:8243998; unspecified, classical genetics, size-dependent defect in the maintenance of mini-chromosomes, with elevated loss rates and copy numb PMID:9339342; unspecified, homozygous diploid, rate of loss of native chromosome III increased 40-fold relative to heterozygous control PMID:9339342
- CIN1 (Cin1p): null, heterozygous diploid, elevated global mutation frequency with increased frequency of chromosome loss indicative of genetic PMID:30700905
- CRZ1 (DNA-binding transcription factor CRZ1): null, heterozygous diploid, elevated global mutation frequency with increased frequency of chromosome loss indicative of genetic PMID:30700905
- DDL1 (putative carboxylic ester hydrolase): null, heterozygous diploid, elevated global mutation frequency with increased frequency of chromosome loss indicative of genetic PMID:30700905
- DPB11 (protein kinase activating protein DPB11): conditional, classical genetics, permissive temperature (23°C), elevated rates of gross chromosomal rearrangements (GCRs) using YACs of different size and sequence; PMID:12865298
- GEM1 (ERMES complex Ca(2+)-binding regulatory GTPase GEM1): null, heterozygous diploid, elevated global mutation frequency with increased frequency of chromosome loss indicative of genetic PMID:30700905
- IML2 (Iml2p): null, heterozygous diploid, elevated global mutation frequency with increased frequency of chromosome loss indicative of genetic PMID:30700905
- MUS81 (Mus81p): null, heterozygous diploid, elevated global mutation frequency with increased frequency of chromosome loss indicative of genetic PMID:30700905
- NAB3 (Nab3p): null, heterozygous diploid, elevated global mutation frequency with increased frequency of chromosome loss indicative of genetic PMID:30700905
- NFS1 (cysteine desulfurase): null, heterozygous diploid, elevated global mutation frequency with increased frequency of chromosome loss indicative of genetic PMID:30700905
- NOG1 (putative GTPase NOG1): null, heterozygous diploid, elevated global mutation frequency with increased frequency of chromosome loss indicative of genetic PMID:30700905
- NOP7 (mRNA-binding ribosome synthesis protein NOP7): null, heterozygous diploid, elevated global mutation frequency with increased frequency of chromosome loss indicative of genetic PMID:30700905
- ORC3 (origin recognition complex subunit 3): unspecified, classical genetics, increased rate of loss for single origin plasmids (rescued by increasing the number of origins of re PMID:8657159; conditional, classical genetics, permissive temperature (23°C), elevated rates of gross chromosomal rearrangements (GCRs) using YACs of different size and sequence; PMID:12865298
- ORC5 (origin recognition complex subunit 5): conditional, classical genetics, permissive temperature (23°C), elevated rate of plasmid loss, suppressed by increasing the number of ARS elements PMID:7579692; conditional, classical genetics, permissive temperature (23°C), elevated loss rate for YACs and mitotic loss rate for single ARS plasmids PMID:12865298; conditional, classical genetics, permissive temperature (23°C), elevated rates of gross chromosomal rearrangements (GCRs) using YACs of different size and sequence; PMID:12865298
- PAC10 (tubulin-binding prefolding complex subunit PAC10): null, heterozygous diploid, elevated global mutation frequency with increased frequency of chromosome loss indicative of genetic PMID:30700905
- POM152 (Pom152p): null, heterozygous diploid, elevated global mutation frequency with increased frequency of chromosome loss indicative of genetic PMID:30700905
- RAD1 (ssDNA endodeoxyribonuclease RAD1): null, heterozygous diploid, elevated global mutation frequency with increased frequency of chromosome loss indicative of genetic PMID:30700905
- REA1 (AAA family ATPase midasin): null, heterozygous diploid, elevated global mutation frequency with increased frequency of chromosome loss indicative of genetic PMID:30700905
- RPO21 (DNA-directed RNA polymerase II core subunit RPO21): null, heterozygous diploid, elevated global mutation frequency with increased frequency of chromosome loss indicative of genetic PMID:30700905
- SCC2 (cohesin-loading factor complex subunit SCC2): null, heterozygous diploid, elevated global mutation frequency with increased frequency of chromosome loss indicative of genetic PMID:30700905
- SEC16 (COPII coat assembly protein SEC16): null, heterozygous diploid, elevated global mutation frequency with increased frequency of chromosome loss indicative of genetic PMID:30700905
- SWE1 (tyrosine protein kinase SWE1): null, heterozygous diploid, elevated global mutation frequency with increased frequency of chromosome loss indicative of genetic PMID:30700905
- TAO3 (Tao3p): null, heterozygous diploid, elevated global mutation frequency with increased frequency of chromosome loss indicative of genetic PMID:30700905; null, heterozygous diploid, elevation in the frequency of chromosome loss indicative of elevated genetic instability PMID:30700905
- TEL1 (DNA-binding protein kinase TEL1): null, heterozygous diploid, elevated global mutation frequency with increased frequency of chromosome loss indicative of genetic PMID:30700905
- TOR1 (phosphatidylinositol kinase-related protein kinase TOR1): null, heterozygous diploid, elevated global mutation frequency with increased frequency of chromosome loss indicative of genetic PMID:30700905
- TSA1 (thioredoxin peroxidase TSA1): null, heterozygous diploid, elevated global mutation frequency with increased frequency of chromosome loss indicative of genetic PMID:30700905
- UME6 (DNA-binding transcriptional regulator UME6): null, heterozygous diploid, elevated global mutation frequency with increased frequency of chromosome loss indicative of genetic PMID:30700905
- VBA4 (Vba4p): null, heterozygous diploid, elevated global mutation frequency with increased frequency of chromosome loss indicative of genetic PMID:30700905
- VTH2 (signal sequence-binding protein): null, heterozygous diploid, elevated global mutation frequency with increased frequency of chromosome loss indicative of genetic PMID:30700905
- YAK1 (serine/threonine protein kinase YAK1): null, heterozygous diploid, elevated global mutation frequency with increased frequency of chromosome loss indicative of genetic PMID:30700905
- YCS4 (condensin subunit YCS4): conditional, classical genetics, permissive temperature (23°C), elevated rates of gross chromosomal rearrangements observed with large but not small YACs PMID:12865298
